Organism: Homo sapiens
Source: Harmonizome
Disease- or phenotype-causing gene mutations for heritable human diseases or phenotypes curated from biomedical publications

left ventricular noncompaction 9: TPM1
cone-rod dystrophy 17: CORD17
craniodiaphyseal dysplasia, autosomal dominant: SOST
epilepsy, juvenile myoclonic 3: EJM3
hypoparathyroidism, autosomal recessive: PTH
epilepsy, idiopathic generalized, susceptibility to 4: EIG4
{systemic lupus erythematosus}: CTLA4
  A lupus erythematosus that is an inflammation of connective tissue marked by skin rashes, joint pain and swelling, inflammation of the kidneys and inflammation of the tissue surrounding the heart. (Human Disease Ontology, DOID_9074)
t-cell immunodeficiency, congenital alopecia, and nail dystrophy: FOXN1
chondrosarcoma, extraskeletal myxoid: NR4A3, TAF15
rhabdoid tumors, somatic: SMARCB1
congenital disorder of glycosylation, type io: DPM3
  Congenital disorder of glycosylation type 1o (CDG-Io) is an extremely rare form of CDG syndrome (see this term) characterized clinically in the single reported case by muscle weakness, waddling gait, and dilated cardiomyopathy. (Orphanet Rare Disease Ontology, Orphanet_263494)
leukemia, myeloid/lymphoid or mixed-lineage: KMT2A
pontocerebellar hypoplasia type 1a: VRK1
  NT MGI. (Human Disease Ontology, DOID_0060265)
pancreatic agenesis and congenital heart defects: GATA6
cone-rod retinal dystrophy-1: CORD1
welander distal myopathy: TIA1
androgen insensitivity, partial, with or without breast cancer: AR
osteopetrosis, autosomal recessive 1: TCIRG1
diamond-blackfan anemia 5: RPL35A
{basal cell carcinoma, susceptibility to, 3}: BCC3
deafness, y-linked 1: DFNY1
cone-rod dystrophy, x-linked, 1: RPGR
arthrogryposis, distal, type 2b: MYH3, TPM2
hypogonadotropic hypogonadism 1 with or without anosmia (kallmann syndrome 1): ANOS1
total anomalous pulmonary venous return: TAPVR1
cylindromatosis, familial: CYLD
pulmonary hypertension, primary, 4: KCNK3
{stroke, susceptibility to, 1}: PDE4D
deafness, autosomal recessive 48: CIB2
{pemphigoid, susceptibility to}: HLA-DRB1

Collection: OMIM Gene-Disease Associations
